L-cysteine transmembrane transporter activity
Saccharomyces cerevisiae S288C, Gene Ontology annotations

Enables the transfer of L-cysteine from one side of a membrane to the other.

Identifier: GO:0033229
Parent terms: is a sulfur amino acid transmembrane transporter activity; is a neutral L-amino acid transmembrane transporter activity; is a L-amino acid transmembrane transporter activity
Aspect: molecular function
Evidence codes: IBA biological aspect of ancestor; IDA direct assay; IMP mutant phenotype

Genes annotated directly (1):
- YCT1 (Yct1p): enables, IDA PMID:17435223; IMP PMID:17435223; IBA
